Disease: Fanconi anemia complementation group L
Species: Homo sapiens
Database: Rat Genome Database disease ontology annotations
Description: A Fanconi anemia that has material basis in homozygous or compound heterozygous mutation in the PHF9 gene on chromosome 2p16.
Identifier: DOID:0111082
Synonyms: FANCL; FANCL-RELATED CONDITION
Parent terms: is a autosomal recessive disease; is a Fanconi anemia
Evidence codes: IAGP association of genotype and phenotype

Genes annotated directly (1):
- FANCL (FA complementation group L): IAGP from ClinVar; IAGP from OMIM; IAGP from ClinVar PMID:12973351; 6 more
